Transcription factor: PHV (AT1G30490) (part 3 of 3)
Species: Arabidopsis thaliana
Database: AGRIS AtRegNet

DAP-seq targets, PMID 27203113, continued:
AT3G26880, GBF3, CESA1, SOFL2, PLAT1, AT1G55770, AT2G46535, CYP705A33, AT5G32619, AT5G08391, AT3G59470, AT4G38495, AT5G25200, AT1G37120, AT1G43140, AT1G43310, TGG1, AT1G61600, AXS1, AT3G27883, AT4G10330, AT5G38710, MIR160a, AT3G43425, MBD13,
AT1G04280, AT4G04525, AT3G44510, AT1G54050, AT4G17850, MT3, UGT84B1, AT5G45280, GLIP7, AT5G04970, CIPK12, AT1G10657, G18E, ENODL19, AT2G12325, SK14, AT1G66710, AT3G60318, ATMDAR2, CYP79F1, AT5G16120, AT4G15700, AT3G62160, SIP2, KOR2,
AT2G04810, TRB1, AT2G28220, ULI3, XTH2, AT1G52330, AT1G43720, AT3G57420, ATOZI1, E12A11, CPISCA, AT1G48650, CSLB03, ABCG39, ATL1F, ABCG13, AT5G62950, AT4G18670, ABCI8, AtLEA4-1, AT5G37790, AT3G15480, AT5G18250, AT5G03060, BBX29,
AT1G63105, EFS, AT1G48720, SWEET17, ATH1, ATXR6, AT4G04260, AT2G10740, GBSS1, bZIP48, MUM4, AT3G14185, AT3G23175, AT2G44798, GDU4, AT2G19100, AT5G35050, RTFL15, PIT1, PDLP7, AT4G12210, SOS2, REV, AT3G23370, AT2G28080,
SKP1, LSH6, AT5G45850, AT5G32440, HEMA3, AT5G60142, XTH16, KCS21, AT4G17410, AT5G01210, AT1G28080, AT3G07270, AT2G21110, AAPT2, AT5G52690, AT5G44770, AT3G22104, PDK, AT5G06570, AT1G48745, AT3G28985, GALK, AT1G77145, AT1G09580, Fes1B,
AT2G31930, IQD1, AT1G66480, VLN1, AT5G42210, AT3G29050, WRKY47, AT2G23230, SUC1, GTR2, AT3G19370, AT4G01530, AT1G35710, AT1G42490, AT3G43430, AT3G29774, AT1G63660, AT5G19350, AT3G44326, SLP3, AT1G72210, AT4G12423, AT3G29180, GLL22, AOX1A,
AT1G10820, AT1G28160, AT2G13145, AT1G77150, LOG3, AT1G16750, AT3G23190, AT2G13180, NIG1, ACD11, AT1G14820, AT2G14430, AT3G19550, EOL1, AT1G77700, AT3G57210, ORG4, AT3G43260, AT5G17560, AT5G26090, AT1G21050, AT2G04180, AT2G23450, AT5G38030, AT1G48750,
AT5G21110, TCP11, TAS3b, AT5G50012, AT1G66320, AT1G33860, AT4G01910, AT3G05990, CYCD5;1, AT1G59920, MLO8, AT1G49280, AT1G73380, AGP5, MDP40, TGA10, AT2G02835, CSLG2, ORP1D, AT2G05410, AT2G18770, AT5G32654, AT3G29060, AT4G01260, AT4G21580,
AT1G50340, AT5G44060, AT3G42690, BHLH32, AT2G44195, AT5G25625, AT4G04313, LAC12, MIR165a, HPT1, UBC10, AT4G08860, AT1G77640, AT5G54010, AT1G66180, AT3G51050, AT2G05760, AT5G35960, AT4G34881, AIB, AT1G20800, AT4G18940, AT4G21363, AT2G22942, AT5G19250,
AT3G49930, AT5G28970, AT3G44970, AT1G52120, ROXY1, AT5G10278, AT1G52325, AT5G22990, BFN1, AT3G07025, AT3G24840, LYM2, AT1G12070, ATE1, AT5G42660, RALFL34, AT1G30320, AT1G74680, AT3G06090, AT5G06380, AT3G15300, MIR319b, ABCG17, AT3G52050, AT3G41979,
WIP3, AT1G61688, PGLCT, LAC5, AT1G21350, AT4G20000, AT5G28260, AT3G45245, AT3G50340, AT2G13706, AT2G04047, PGM, AT1G58060, AT1G67328, BZO2H1, CYCB1;3, PFK1, XLG1, SKB1, AT4G22740, AT3G44780, AT4G39830, AGD2, AT5G01380, PRE1,
RDR2, AT1G04800, AT5G22730, AT3G48660, AT5G15820, AT3G42115, AT5G46580, AT1G31720, AT2G44578, AT2G10253, Cand7, HMG1, NAC046, HEC3, AT5G24206, STM, AT5G03435, AT3G45910, AT1G55410, AT1G43040, GSL04, DRT100, PHT1;5, AT5G56050, MYB36,
AtIPCS1, AT5G32800, AT3G16190, EMB140, LCR54, AT5G28180, AT1G30473, MYB19, cwINV4, AT1G03010, AT5G56975, UKL3, AT2G15250, AT1G07920, AT4G08054, AT3G12965, AT5G18470, SAG12, AT3G10540, AT2G04031, AT2G40081, HA5, D6PK, AT4G23730, AT5G26330,
AT4G28770, AT5G64110, AT4G19760, AT2G19410, AT5G46090, DFL1, TIC, AT3G04854, ERD3, AGP14, AT3G12760, AT3G62097, AT4G26210, STY17, GSTU1, AT5G35805, CBSX6, AT3G42410, AT3G45210, AT4G31470, AT5G46300, AT2G22821, SWEETIE, PME2, AT1G35510,
TRN1, UMAMIT35, BZO1, AT2G29180, AT2G14110, AAR3, AT3G24060, MLP423, AT2G23680, AT1G51830, AT5G25270, AT1G10890, AT3G44390, AT4G35130, DEAR3, AT3G24460, XTH26, AT1G06980, PAH1, AT1G06010, AT2G21930, AT4G18420, LLG3, AT2G04675, AT2G44940,
AT1G03700, AT1G11040, AT2G04290, AT4G24480, SULTR2;1, LCR57, AT4G05550, PGI1, AT1G02610, AT4G32378, AT3G22920, MYB20, AT3G21170, UBP20, PLDGAMMA1, MIR395f, AT5G14920, AT1G60890, AT3G20150, AT3G27480, AT3G07870, AVA-P2, AT3G17480, RALFL10, AT1G56080,
MEB2, AT1G14470, AT3G29120, AT3G08840, AT2G19582, SHN2, AT2G05133, AT2G02630, AT2G46620, ARA4, AT4G03876, AT3G28956, AT1G55430, BRL2, AT1G05330, AT1G20130, BRG1, AT5G61280, AT2G11630, AT3G22750, AT2G25482, AT4G10465, AT1G43280, AT3G11964, AT5G39090,
CYP735A1, GLR2.3, ENA, CYP71A25, AT3G05165, AT4G13620, IAA14, AT3G30520, RLP21, AT1G75510, AT3G58420, OCP3, AT3G02740, AT5G57000, AT2G46495, PIRL5, AT3G48745, AT1G52770, EHB1, HOL2, AT5G22100, CYCD4;2, MYB47, AT5G59770, SDR2,
AT4G38490, AT2G15610, CYP87A2, AT5G62370, AGL98, CH1, TET9, AT5G27230, TAFII59, PFK7, AT1G73980, DHNAT2, AT1G37000, AAP8, AT1G51400, AT4G36180, AT2G45230, AT2G17490, AT5G07675, AT3G54760, RUG2, AT3G23200, AT5G58900, AT1G15415, AT3G49220,
MIR166e, AT1G29240, AT1G60410, AT4G18250, AT5G63740, AT2G10537, NIP4;2, AT3G14500, PARVUS, AT2G32750, RAN4, AT1G27040, AT3G06780, UBC5, AT5G53820, DWF4, AT5G02590, AT3G50140, AT4G21880, AT3G29240, TRP1, AT2G23020, AT1G35590, AT3G45555, AT5G17500,
AT3G46840, AT2G32160, BSK6, AT1G66420, TBL8, EXL7, CRF2, AT5G13660, AT2G21905, AT3G15670, AT1G67270, AT1G33680, AT5G01280, AT1G77885, PAP1, AT1G52490, SUC2, CSLA02, AT5G65575, AT5G64420, ABCA2, TCP16, AT4G02100, AT3G48185, AT1G66860,
AT1G54010, TBL25, AT3G14520, IAA7, HAC5, TAF15b, AT5G38270, WRKY2, PDF2, AT1G01320, GH9A4, AT2G36792, CHLM, AT2G41178, AT1G01640, OFP12, AT5G10960, AT4G02940, LCR52, AT4G11570, AT4G10870, AT1G65541, AT5G27480, AT5G64130, AT2G13630,
AT3G17560, AT3G18535, AT4G22630, AT1G65510, GB2, AT5G02890, TT4, AT1G64010, PFA-DSP2, AT2G04170, AT2G17970, PGIP1, AT5G11220, AT1G45207, AT2G03370, AT4G21910, AT2G06450, AT3G59845, AT4G31790, RCAR1, AT5G18420, AT5G37330, ATCTH, AT1G49060, AT1G52610,
AT4G04296, AT1G50380, AT3G01260, AT2G48090, KRP6, BAM1, AT5G49860, ACA7, AT1G77730, CYP71A20, AT2G10931, AT2G38255, AT1G47410, AT2G26720, AT2G06020, AGL28, AT2G14000, CYP71B32, AT1G35146, MAN2, AT4G17800, AT1G26740, AT4G16040, AT1G54240, PAP23,
AT1G36390, MED21, CKX1, AT2G24696, AT2G29430, NGA1, AT1G06050, AT5G07630, AT1G55050, SFP1, AT5G36270, AT3G22250, VAP27-1, WRKY65, AT5G02530, AT4G18340, VAMP725, AT3G19035, AT1G55230, AT1G68430, AT5G54520, AT2G01840, AT1G22110, AT4G35837, AT1G58265,
AT1G35790, SK20, AT5G43930, AT1G59835, AT3G19080, AT1G21000, AT5G36210, AT3G42390, AT1G67510, PIN1, AT5G26220, AT1G14600, AT5G28823, AT3G11590, AT1G56020, AT5G07760, AT3G20690, AT2G20463, AT1G62480, AT5G48560, MAN5, AT5G46780, AT2G37130, AT5G51680, AT1G16858,
PGSIP3, ALE1, AT5G09672, AT5G16740, AT2G27950, AT1G11440, AT5G52605, AT3G45285, AT4G30010, AT2G30480, AT1G32760, TIL1, PGL2, ARL2, RIC3, PRB1, AT3G01880, CSA1, SCL8, STK, AT5G55530, AT5G61710, RBL10, NRAMP1, SRF3,
AT4G04293, AT1G30200, HCF136, AT4G16560, AT4G25845, AT4G36610, CYCB1;5, AT1G35461, LAC8, LAC16, AT2G27535, AT5G49370, SFH3, AT1G19900, AT3G26147, AT1G75860, AT1G75290, AT5G24370, AT5G10590, AT3G25260, AT1G29640, SCRL19, AT1G10750, HCF152, SDE5,
NF-YA5, GA1, STL2P, TPS13, AT1G69160, CPD, HDG3, AT1G71980, HHP1, GALS1, OBF5, AT3G31365, AT4G39955, ABCB19, AT4G33040, MIR822, ADPG1, AT5G11660, AT5G37175, AT2G26160, AT1G64380, PLC5, AT3G53890, PMEI1, AT4G22870,
CYCP4;3, AT4G15061, AT1G76620, AT1G17910, AT4G22758, AT4G31130, CYP71A19, AT2G34357, AT1G23205, AT4G15990, AT5G19640, AT3G59290, AT5G39850, MLO9, AT1G30350, AT4G26920, AT3G24790, GRF2, AT4G02715, AT5G50760, AT1G51000, LTI65, AT2G23060, AT1G62935, AT2G37230,
FSD1, DME, AT1G21060, PIN8, AT1G59453, CIP7, SUFE2, AT4G25670, AT5G28600, AT3G54790, AT2G05970, AAE12, MGP2, AT1G56230, AT5G15990, AT5G48060, AHG11, AT5G02990, AT5G17350, AT2G01780, RD2, TAS3, AT5G65207, AT2G20465, AT3G04540,
AT3G01015, AT4G11310, RHS14, CAX3, ARF20, AT5G11930, AT4G24140, AT3G59130, AT1G43020, AT4G36590, AT5G26740, AT1G14250, AT4G33770, CYP94C1, AT1G65050, AT5G45320, AT1G54660, AT5G63480, AT1G09483, AT5G37550, AT5G52140, AT2G02730, HSI2, AT2G30940, AT3G13225,
AT1G54640, AT3G43402, MIOX5, AT4G23110, AT2G35750, AT3G22050, AT5G04780, AT5G11080, ARL, AT1G73110, HUB2, AT5G54020, AT5G58300, LNG2, NAI2, NAC090, AT1G18130, AT1G18980, AT5G45950, SUS4, AT1G60690, AT5G52720, AT1G71450, PCL1, AT4G06619,
SNRK2.5, AGL46, AT4G32370, AT3G43410, AT3G42434, EXPA15, CYP78A5, AT1G77746, AT5G35061, KAT2, AT2G04210, AT5G03880, EXPA17, AT3G53965, AT3G07670, TRM19, AT3G51330, AT4G26255, AT4G31230, ABCA9, AT3G43330, emb2410, AT1G52695, AT3G58410, AT3G13275,
AT1G67455, AT5G01075, AT2G05647, ARI15, AT4G14272, MGL, AT5G20840, AT1G21730, AP19, NIA2, AT5G47060, MIR164c, AT3G29570, AT1G69430, AT1G31710, AT4G21640, AT1G54440, AT1G09880, AT2G27935, AT4G27654, AT1G62050, EMB1135, AT4G12735, NAM, WRKY31,
AAP1, AT4G04635, CAX5, AT5G34858, AT5G28287, AT3G23870, AT1G35110, GRP4, AT3G50755, AT5G27850, OLI2, ASY2, GSTF12, P5CS1, CYP81F4, AT3G13510, AT3G61820, AT4G08530, NLP7, AT2G18162, AT3G15240, AT5G46195, AK-HSDH II, ORG1, AAP4,
AT5G41380, AT4G00300, AT3G21540, AT3G21100, AT4G24652, DOF2.4, AT1G75717, AT2G32275, UCC2, AT1G70030, AT5G45275, SHP1, AT1G61660, AT5G35735, AT4G19430, LACS2, AT4G06748, AT2G03650, AT4G04957, LSH10, AT5G33310, AT3G59430, AT1G35435, AT2G03640, LOG6,
AT4G12650, AGL24, AT1G31660, AT5G41265, AT3G52480, AT5G55505, AT1G78400, AT1G72180, AT3G45510, NIA1, AT3G30110, PDF1.5, AT5G57400, RTFL21, AT1G62863, AT2G45090, AT3G24513, AT5G35798, AT1G08940, B73, AT1G20890, GRP5, FUT11, AT1G20967, AT5G01170,
MIR172b, AT2G26440, AT3G58880, BOU, AT1G26950, PFN2, AT1G26797, HDA15, AT3G20640, AT3G09510, AT4G25930, AT1G30820, AT2G11010, AT5G27950, AT3G29375, AT1G50470, AT1G36990, AT3G63230, AT1G48330, AT4G12050, DOF1, UBP3, AT5G03430, XTH1, GH9B17,
AT5G37560, AT1G13448, AT1G03070, AGL77, WRKY61, AT2G43580, AT5G46430, ARA12, AT2G46900, AT1G52450, MAKR5, AT1G53050, AT2G22620, FAH1, LAS, AT3G06868, ASL9, AT5G15948, HVA22J, HMGA, FUG1, RPS10B, AT3G62499, WRKY21, AT1G59800,
AT1G02681, AT4G19750, AT2G33160, NDPK1, UMAMIT25, AGK2, AT2G28400, CYP71A15, AT4G08345, AT3G25400, AT4G03566, AT1G64610, AT5G27705, AT1G20590, AT1G21440, AT5G49380, AT2G20210, MYB100, LGO, AT3G13590, AT3G43880, AT5G54830, AT1G04650, AT1G04778, AT1G70100,
AT3G24040, AT1G73510, ABO3, AT5G59100, EMB1968, AT3G24250, GLP6, JAL33, AT5G45960, AT2G32315, 3BETAHSD/D2, AT2G42480, PDLP1, NACA2, AT5G27895, AT1G76010, MES10, AT1G45150, LRL2, AT3G22270, SAD2, AT5G17795, AT5G41130, AT3G54925, AT3G05640,
AT1G64590, BGLU31, UNE5, AT2G04045, AT4G17100, AT2G15260, Rap2.6L, AT5G23510, AT5G42785, AT4G07780, PEX6, AT4G35985, AT4G25030, AT2G34350, CVL1, AT3G22970, SR1, AT3G58440, AT4G32760, CAT3, OPT4, PAB7, AT1G47655, AT1G68260, AT2G30350,
CYT1, MIR866, EME1B, AT2G14840, BARS1, PGR7, AT3G02250, AT3G23840, IMS2, AT5G41870, AT1G73760, AGP27, AT5G16660, CYP705A12, JP630, AT3G43835, AT3G29330, AT4G16850, HBT, AT3G51200, CYCA2;1, AT4G10320, AT4G27300, YDA, AT1G14640,
PSK4, AT4G25600, AT1G29620, LGT9, AT1G23570, AT4G23880, AT1G43665, AT1G67130, AT1G05380, AT3G29639, AT2G24990, LCBK1, AT2G13640, AT1G58040, GATA16, AT3G22540, AT3G62780, VPS9B, MYB37, AT2G40570, AT1G32090, AT4G18300, AT4G20230, AGO9, AT5G09460,
AT4G33160, AT1G56060, AT4G00124, MDH, SUS5, TBL9, IAA9, AT2G23910, AT5G50136, DOG1, AT1G66300, ATL15, AT3G06435, AT3G27500, TOC64-III, HLS1, AT1G76110, AT5G51670, SCRL26, AT3G59070, AT1G09550, AT3G15518, AT1G14688, AT2G24230, AT4G32970,
WAVE2, SIR, AT5G04000, AT4G36195, MSI3, AT3G26920, AT4G03305, AT3G21770, AT2G07790, AT5G23170, HB34, AT2G16860, AT1G55380, AT1G23700, AT4G08850, MUR3, AT3G42431, AT3G60560, AT1G60010, UMAMIT44, MAP70-2, RAP2.4, AT3G29634, AT3G49305, AT1G09440,
SAUR9, AT3G46370, PLP5, RBL2, AT4G30670, NDL2, ZPR3, AT1G75260, AT5G48140, AT1G24735, SEC, AT4G37570, AT2G04036, AT2G22805, AT1G33570, CKB4, AT1G13608, RHA2A, AT2G39400, AT5G49334, AT4G22810, RABG3B, P1R1, AT1G67300, AT2G23330,
AT5G60630, AT1G76880, AT1G76640, AT4G03570, PRF1, AT4G24805, LSH2, AT1G14070, COL9, AT1G32160, AGP7, NRT1.7, CYP714A2, AT1G49920, AT4G34600, EXL2, AT2G47740, AT5G39540, AT3G18773, PAP25, BAT1, AT3G29000, At17.1, AT1G17680, AT4G02190,
AT3G29077, AT1G14240, AT2G47440, ZFHD1, AT1G52190, MYB34, CLE10, AT4G21745, AT3G29175, Cpn60beta2, AT3G18940, PERK2, AT3G01240, AT5G41401, AT3G60790, AT5G53360, TPK2, EML1, AT1G54740, AT2G44360, ARF19, RGL1, XTH7, ATPMEPCRC, AT2G23440,
FOLK, AT3G23650, AT5G40630, AT1G15620, AT2G40711, AT5G57181, AT1G08210, TIFY8, AT2G24545, AT5G62890, AT3G63400, RALFL15, AT2G28480, AT4G08867, AT1G05660, PCR2, QS, VIN3, AT5G18362, emb2739, AT1G63960, LBD37, PCK2, AT5G49790, LPD1,
TKL, scpl48, AT3G28010, TBL38, FRB1, APD4, XPO1B, CYP71A16, PAA1, ATG8F, AT5G07610, AT1G45545, AT5G41690, EMB2761, AT2G20635, AT5G49280, MYB116, AT3G30310, AT3G44850, AT1G62500, AT5G26970, FLA13, GSL12, OPT3, AT2G14455,
AT2G24693, AT5G45500, RTNLB3, AT1G29960, AT1G03260, HVT1, CUC2, AT3G22961, AT1G56385, AT1G20600, LEW3, PLL2, C4H, PARP1, AT1G42699, COBL2, AT3G61898, ROPGAP3, AT4G01280, AT3G26100, AT1G08900, AT5G62760, AT3G04410, AT1G35995, AT1G18745,
REN1, AT1G31690, WRKY14, AT5G65170, KP1, AT5G41640, AT4G03740, AT1G65985, ARAD2, AT5G44840, MCA1, AT4G22380, MAM1, KCS10, AT5G62400, SNRK2.10, AT4G05490, AT1G57620, UGT84A1, AT1G35830, AT3G42700, AT5G56370, LPPepsilon1, AT5G56530, MYB23,
AT5G28672, AT4G33070, IMPA-5, NAC6, AT3G61198, UMAMIT4, MIR865, AT3G16895, AT5G10210, AT2G19300, AT1G67900, AT5G02140, AT2G07486, AT5G17190, AT1G23220, QRT2, AT2G16505, SCN1, AT2G30670, UBP14, AT1G29025, QWRF4, AT1G22720, AT2G06500, AT2G07811,
AT1G23150, CDT1, AT3G55566, AT1G30240, NHX2, mtLPD1, AT3G11560, LACS9, NRPE3B, UMAMIT3, AT2G01422, AT1G42650, ZKT, AT3G55240, AT5G19890, AT1G67250, AT2G22460, AT3G42460, AT3G01410, AT4G03745, AT2G12230, AT4G24175, AT1G75900, AT5G54865, AT1G23390,
AT1G74448, DMS11, AT5G37430, AT1G72420, AT1G44010, AT3G23620, TT7, SEC61 BETA, LTL1, AT5G28400, AT5G66310, AT1G26350, HSFA7A, AT4G18282, AT3G18620, AHP2, AT3G13900, GSTU10, AT1G53970, A/N-InvD, AT1G44770, AT3G03726, AT5G38790, MYB9, AT2G46490,
AT3G22620, YUC3, NCED3, AT1G05140, RAB7A, AT3G56760, AT4G07324, AT5G46610, CAM1, AT3G57450, AT5G24650, ICR1, EMB3114, AT3G25700, AT1G36140, AT3G15605, CESA2, MTHFR2, AT5G29602, AT4G10170, AT3G22415, AT3G47530, LCR68, AT1G31940, GATL6,
AT1G02470, AT5G26130, LCR11, AT4G39600, AT2G16905, SDH7, AT1G45015, PDIL1-6, BRS1, AT3G06210, AT5G51560, AT2G27320, AT5G44575, AT1G66530, AT4G04940, AT2G37700, AZI1, SUMM2, AT3G28460, AT3G43442, AT1G33760, AT1G53180, PHS1, AT1G18700, AT1G12490,
ENODL18, ATVPS33, emb1129, AT3G54780, AT2G10830, RKD2, AT2G14830, LUL3, AT1G18950, AT1G32700, SLP2, AT1G11608, AT2G05700, MYB40, AT1G22410, HB6, AT3G20541, AT4G35510, AT4G20470, IPT5, AT5G37610, XCT, Tic32-IVa, OCT2, AT3G59370,
BSL1, AT3G15980, OPT1, AT3G22040, AT5G53010, AT5G53670, AT4G10210, AT2G42100, AT2G39320, AT4G02490, AT2G07215, AT1G20480, HAI3, AT2G10970, AT1G33110, ABI2, AT4G35030, KCS2, AT2G21830, AT2G23870, RALFL7, AT3G27290, AT4G29905, AT3G46911, AT2G39410,
MYB61, AT1G21320, AT1G54730, GAMMA-TIP, AT1G47520, AT3G05675, AT2G07020, AT5G32628, AT4G38670, OEP16-1, AT4G15160, MIR399a, AT3G31450, GGP1, AT2G06760, AT2G24625, AT5G40860, ALDH3H1, PTI1-4, LECRKA4.2, BIP3, SAH7, AT5G59680, AT4G22820, GDH1,
AT3G30705, AT4G23432, AT5G50130, AT1G26860, PKT4, UBC37, GAI, HB33, CYP706A7, AT4G09100, AT2G15300, AT2G43310, AT4G27020, AT1G65483, AT4G29310, AT3G30600, MIF1, AT4G04985, AT3G55254, BEL1, QRT1, AT3G30847, AT4G14380, ESD4, HHP4,
AT5G29708, AT3G16680, PIN3, RPT5A, WDR5a, WSD1, PDK1, AT3G57680, AT5G15254, AT2G24140, AT3G22220, AT5G53770, AT3G59765, PUM7, AT3G25805, SAP7, AT3G55700, AT2G35070, WRKY11, AKR2B, HDG8, MAPKKK20, AT1G51230, AT2G21430, AT5G33415,
RBP1, CYCP2;1, AT5G25820, AT1G42420, HDA6, WNK1, AT1G51805, AT3G44091, UNE2, AT3G29800, AAS, AT2G25530, ARSK1, AT2G32430, AT1G17200, AT3G62735, AT1G13635, AT5G53720, AT1G36330, BIR1, AT5G35495, IAMT1, AT5G45880, MOS1, AT5G18500,
AT3G08490, AT1G07690, TRZ1, AT5G42200, AT3G09975, ELP, AT3G24780, AT1G04300, AT1G40101, AT2G28053, AT4G06501, AT5G66817, AT1G16860, AT2G12660, AT5G16567, EM1, AT5G14140, AT4G25370, PATL1, YY1, AT3G53250, BAP1, AT3G60610, MIR414, AT1G48095,
AT5G37940, ATCOAE, AT1G76892, AT4G31330, AT3G20010, BNQ3, AT5G53905, AUF1, emb2204, CIPK3, PAP3, AT5G49800, MYB4R1, AT4G15860, AT4G25250, AT2G11166, SADHU5-1, TRM12, AT3G19340, AT2G14590, AT5G15140, AT1G44085, AT1G56700, VAMP712, AT1G23980,
AT4G22770, AT4G30993, AT3G33595, AT4G22900, KNAT7, TRFL9, MLH3, AT3G07150, AT3G28855, AT5G09461, MPK16, RLP32, AT5G37880, AT4G14470, AT4G35110, AT4G05510, AT1G16850, AT2G21760, AT3G28530, LBD27, ZAC, AT4G20362, AT5G15240, AT5G50011, AT5G28235,
AT1G68600, ArRABA1h, CUL4, CSLG3, ALE2, AT5G52680, AT1G73550, AT1G63040, AT2G27440, AT5G30390, AT4G29750, scpl22, NUC-L1, AT1G36927, AT1G15790, AT4G03000, HB21, MCT1, AT1G69360, AT3G26140, AVP1, AT4G22620, AT2G07360, AT1G54770, AT2G36680,
AT2G15740, CCD8, AT1G60835, QUL2, AT2G04480, AT3G27570, CKX2, AT5G56480, AT1G24130, LCR49, AT4G13470, emb1138, SSP, AT2G21440, AT2G38646, AT1G11300, AT2G31690, AT3G61700, AT5G34847, SCL3, AT1G30710, UBC31, AT3G20975, NRAMP2, AT2G35840,
PSBY, AT4G12670, ABIL2, AT1G66890, LCR20, ZW18, AT1G48400, AT4G08555, AT2G16410, AT3G30800, AT3G09032, AT1G79620, PME7, DES1, AT4G08090, UMAMIT34, AT3G07320, AT4G13030, HD2B, MYB305, IQD30, TT5, NLM1, GAUT4, AT3G51750,
PRR5, AT4G04316, AT5G50910, AT2G05370, PS2, AT1G76878, AT5G07870, AT3G21030, AT1G15130, AT1G43330, AT3G17920, AT3G53370, NQR, AT1G31900, AT5G43180, AT1G24270, CLE2, AT5G13250, IDL5, TBL42, AT5G35045, AT1G76210, AT4G29930, AtMYB103, AT4G03824,
AT3G19274, GR-RBP2, AT2G20010, AT3G14395, MIR426, AT2G15910, ATG18H, AT4G14020, AT2G23100, AT2G01690, AT1G72010, AT3G10470, AT2G29654, CIA2, AT1G35780, AT1G69710, CYP705A5, AT2G23300, AT4G30490, AT1G35612, AT4G25433, AT3G53235, AT1G36070, AT3G04850, AT2G16385,
AT4G04150, GLK2, VIM2, AT5G64735, AT5G03420, AT3G07460, AT5G54360, GA2OX2, AT4G10990, AT1G04680, AT1G21090, AT3G24100, AT3G13686, NAP, KNU, AT3G42110, AT1G69890, HSBP, ABCB16, AT2G26865, AT5G66960, CYTC-1, AT2G47500, AGL20, AT2G22122,
AT3G46470, AT1G69250, AT5G65609, ENODL10, RUP1, AT1G27220, AT2G39530, RTFL17, AT3G20610, AT1G65900, AT5G48175, NIP1, AT1G30310, AT3G29225, AT3G43950, AT5G03510, GulLO3, AT1G68330, AT5G28010, AT4G19510, AT4G04601, AT2G24330, AT1G45163, AT1G25390, AT2G17500,
AT4G07869, AT1G31772, FAB1B, MIR160c, AT3G59415, CYCB1;4, AT3G15650, AT4G13505, SUP, AT5G40520, AT3G46430, AT2G34670, HCT, ATGP4, ZPR4, AT1G42600, AT3G20650, AT1G78882, AT1G07870, AT4G11810, AT2G28310, AT4G38660, AT4G03870, AT3G31980, AT4G18540,
AT1G07930, AT1G53980, AT2G25305, AT1G06090, E1 ALPHA, AT1G73350, ELF4-L2, CYP96A4, AT3G27965, AT5G10630, MYB68, AT4G21970, AGL92, AT3G56570, HISN6B, AT5G38000, AT5G63170, AT5G28465, AT3G61690, AT4G11300, AT3G30211, ATSAC1B, AT3G06590, CSLD5, EMB2083,
AT1G19560, AT4G00600, AT5G15995, AT4G08263, AT4G27657, CEJ1, MYB22, AT3G51100, NIP4;1, BS1, AT4G08691, MES4, AT3G59000, AT3G58320, AT4G20730, COR15A, AT5G52820, AT2G18890, AT1G71870, AT5G28253, NIT2, RTFL2, AT5G33175, LSH5, AT1G49900,
AT5G41890, AT1G04684, AT4G30690, AT3G51410, AT1G04171, PAB8, AT3G21940, PTR3, SDG4, CIPK23, AT2G02060, AT5G58830, AT1G43715, AT2G01023, CAX2, AT5G21970, VPS24.2, SUVR2, RIP4, AT5G50315, YAB3, AT1G08315, BIN2, NUDT17, AT2G19160,
AT3G28370, LTP, AT4G10050, AT1G02080, AT1G13130, UGT84A3, AT1G75590, TUB1, EMB1467, TCX2, AT2G02520, HRS1, AT5G29624, HSD2, AT5G60700, AT5G05830, AT4G36090, RIP5, MPK2, AT2G35140, AT1G47800, AT3G27360, AT4G29620, AT1G62305, AT5G25920,
AT3G54290, AT4G06564, MLO3, LCR28, AT5G67090, AT2G25025, NPC4, AT2G37420, AT1G14170, EXO70H7, AT4G17660, AT2G22155, AT4G34950, PIP3, AT5G52030, URH1, AT5G53486, AT1G27540, SPP, AT3G28700, AT5G23955, AT3G08530, AT1G34044, AT1G34050, AT3G18250,
HR2, AT3G11100, AT3G55960, SDG25, UMAMIT30, AT4G08670, SAC8, CYP72A14, AT5G55896, ETT, AT4G23680, TAR1, AT2G37950, AT5G02690, AT2G12405, PTL, OEP80, AT2G10500, AT1G51990, KCS9, PEPR2, HDA3, AT2G24360, AT2G31018, AT1G52750,
AT3G60647, TMT2, PUB13, PPC3, MYB98, AT1G60095, PUMP1, AT5G62820, GATL10, AT5G02350, UGT73B5, GID1B, LCR5, AT3G13435, AT1G43270, NRPB3, AT2G11200, AT2G27930, AT1G05615, BGAL15, AT3G44950, AT5G09345, AT3G21950, RIC5, AT2G10256,
ZPR1, CHX20, AT5G57655, bZIP2, AT4G30450, WRI1, AGAL2, XRCC4, AT5G67460, AT3G08980, AT1G48070, AT5G42280, RABA5E, SWEET8, emb1796, AT2G31110, BRX, AT1G42525, NAC080, AT3G51400, AT1G44180, AT5G03140, KINESIN-13A, HMA4, AT2G15045,
AT1G26796, AT5G51055, GATA29, EXPA21, AT4G09540, AT3G29265, AT4G24974, AT4G18900, CPK33, AT5G60553, DECOY, AT4G29630, BAS1, AT5G05750, TAF5, SPL12, PRSL1, AT4G24060, AT3G28780, AT3G16850, RAC2, AT5G02640, AT5G15070, AT3G22560, EXPA1,
AT3G49650, AT1G04490, AT1G67280, AT4G04200, SDG2, AT5G54569, AT1G50280, AT5G46840, AT3G32455, AT5G20580, AT4G31030, SCRL16, AT2G35075, PSS1, AT5G47620, UNE12, BBM, GHS1, IDH-V, AT3G02500, AT1G76170, FAB1A, APRR2, AT1G53635, AHA10,
AT2G06260, AT2G31271, AT3G54930, AT2G39960, AMR1, AT1G19430, AT2G34185, AT1G24210, CYP71B37, AT5G28190, MIR166a, CWINV5, AT1G58310, SPDS1, AT2G19460, SYP112, AT1G36210, GSO2, AT3G27970, AT5G25840, EXT3, AT1G76610, AT2G18200, AT5G61660, AT5G41330,
AT3G43005, AT1G03990, AT4G18425, AT2G47560, AT3G14830, AT2G45610, AT3G58030, AT1G34380, EXL3, AT5G64816, AT1G78260, HCA2, AT1G80500, AT4G21895, GASA6, AT1G36936, RTM1, AT2G01818, SCRL6, AT2G25380, RPA2, TUB8, IQD27, AT3G06470, LCR21,
SDH8, NAC2, AT3G31915, AT5G27930, UMAMIT41, RING, AT2G44340, AT5G56200, ACS7, AT2G04100, AT1G48698, DIN2, AT5G38220, AT3G08740, IAA1, KAB1, AT3G28170, AT3G07570, AT1G52560, LSM3A, AT3G26630, AT1G73810, AT1G78140, TBL18, ARR4,
AT1G44125, AT5G64552, MPK9, AT3G06990, GT2, AT1G34490, AT4G12450, AT1G76405, PXY, AT1G26270, AT5G35607, AT2G30230, AT4G25310, AR401, AT1G02870, AT1G57700, AT2G34080, AT3G28440, SUR1, AT1G78280, AT5G07410, REM1, CYCP4;1, AT5G47950, SCPL51,
AT3G29620, MYB25, CES, AT2G19390, AT5G34852, AT5G02580, PRXCB, AT5G46900, AT2G47540, AT4G12950, AT1G07300, AT1G14650, AP1, MIR156e, AT4G39840, AAE15, EMB1144, AT5G29029, AT4G17860, AT1G28190, AT5G38210, ARI8, AT1G75800, AT1G11700, MMP,
RALFL6, ARI7, AT1G77830, AT2G16240, DAG1, AT5G42320, AT2G07540, AT2G14793, PPR40, PFK3, AT1G23690, EDS16, AT3G54080, AT5G36240, HEC1, NAC088, AT2G43670, AT5G28894, TCP5, CKI1, AT5G37017, AT2G22420, ER, XLG3, EDR1,
AT3G06770, AT4G37280, AT1G20370, RAP2.6, IQD26, AT4G17140, AT3G26490, AT1G66620, AT1G77600, QWRF2, AT1G67200, HA2, NADK1, AT5G53020, AT4G08340, AT5G43800, AT4G21950, AT2G41820, AT1G27700, AT1G31910, OFP8, AT4G36850, AT3G62570, CYP89A2, PRR1,
AT1G03106, AT1G48195, AT2G43590, ERF38, OXS2, WOL, PGSIP7, AT1G24577, PRK1, AT5G62210, AT3G61320, AT4G33800, DAW1, GID1C, AT5G59110, EDA40, AT2G27650, LCR19, AT4G23885, AT5G13140, AT5G28670, AT1G48598, AT1G70620, AT3G43623, AT4G25830,
AT5G24320, AT2G23067, AT1G14730, AT5G35470, AT1G55140, AT4G29100, AT5G46060, AT5G60580, AT3G58020, AT1G29465, AT1G67450, AT4G21630, AT2G20280, UPM1, UDG4, TIP4;1, AT5G36990, EXGT-A3, AT4G09170, AT1G54320, AT4G06700, MSL5, ALDH2B7, CDA1, BZIP34,
TAA1, AT2G04020, PIRL7, AT2G13980, AT1G01490, ERD5, AT1G68490, AT1G63420, AT4G12790, CYP718, DD46, AT4G10603, CYCA2;4, BGAL1, AT5G57670, RLP35, AT1G51530, iqd32, AT3G55760, AT5G07820, EXO, AT5G08240, J2, BLH1, AT5G45840,
AT3G03680, AT1G03590, AT4G08945, PEN3, AT2G05230, AT1G21525, SCRL4, AT5G19590, AT1G24440, AT3G27490, AT4G14290, AT3G42900
